GO term: phosphoribosylaminoimidazolecarboxamide formyltransferase activity
Species: Mus musculus
Database: Gene Ontology annotations
Description: Catalysis of the reaction: 10-formyltetrahydrofolate + 5'-phosphoribosyl-5-amino-4-imidazolecarboxamide = tetrahydrofolate + 5'-phosphoribosyl-5-formamido-4-imidazolecarboxamide.
Identifier: GO:0004643
Parent terms: is a hydroxymethyl-, formyl- and related transferase activity
Aspect: molecular function
Evidence codes: EXP inferred from experiment; IBA biological aspect of ancestor; IEA electronic annotation; IMP mutant phenotype; ISO sequence orthology

Genes annotated directly (1):
- Atic (5-aminoimidazole-4-carboxamide ribonucleotide formyltransferase/IMP cyclohydrolase): enables, IMP (part of 'de novo' AMP biosynthetic process) PMID:26144885; IMP (part of GMP biosynthetic process) PMID:26144885; IMP (part of 'de novo' IMP biosynthetic process) PMID:26144885; IMP (part of 'de novo' XMP biosynthetic process) PMID:26144885; 4 more
